Gene set: JHH1 LIVER
Species: Homo sapiens
Database: Enrichr library Cancer Cell Line Encyclopedia
Set type: genes highly expressed in a cancer cell line relative to other lines
Resource: https://portals.broadinstitute.org/ccle/home

Genes (175):
DELEC1, ADGRF2P, AK7, ALDH1A2, ALPG, ANGPTL2, ANK3, APOA1, APOL1, ATRN, B3GALT6, B3GNT8, BAIAP3, BRAF, CALB1, CAPN9, CAPS, CCDC134, CCNE1, CD300LD-AS1, CD7, CDKL5, CEP44, CERCAM, CFAP126,
CHRNB3, CLDN10, CLDN19, CP, CPA6, CYP2C18, DCAF12L1, DCDC2, DDX52, DLX3, DMAC2, DNAJB13, DNASE1L2, DSEL, EDN2, EPS8L1, ERBB4, ERLN, FABP3, FBXO8, FER1L6-AS1, FIGLA, FOLR1, FOLR3, FOXJ1,
GDF11, GGT7, GLUD2, GP6, GPBAR1, GPR146, GPR20, GPRC5B, GSK3A, HIBADH, HILPDA, HM13, HMGCR, HNF1B, HNMT, HOXD1, HYAL1, IL6R, INTS11, KAAG1, KCNG3, KCNK2, KCNQ2, KHDC1L, KIAA0513,
KLHDC7A, KLK13, KNDC1, LAMA3, LBP, LETM2, LGI2, LGSN, LIMK2, LINC00472, LINC00615, LOC100129961, LOC100130502, LOC100288413, LOC100505650, LOC100505776, LOC100505967, LOC100506271, LOC100506431, LOC100507218, LOC100507603, LOC401022, LOC643783, LY6D, LY6S-AS1,
LZTS1, LZTS3, MACROD2, MAGIX, MAMDC2, MFAP5, MOGAT1, MROH9, MSANTD1, MXRA8, MYNN, NOS1, NR6A1, NUP210P1, PACSIN1, PAPOLA, PAQR7, PAX8, PCDH20, PCSK5, PDCL2, PLD3, PLEKHG5, POFUT1, PORCN,
POU5F1P3, PRODH, PSORS1C3, PTGS1, RAB42, RASGEF1A, RASL11B, RBP4, RGR, RIMKLB, RNF180, RSPO4, RXFP1, SARDH, SCGB3A2, SEMA3D, SEMA3G, SLC34A2, SLC60A1, SLC6A12, SMIM5, SOD3, SOX17, SOX5, SPMIP5,
SPON1, STK31, SYCE3, TCF24, TMEM52, TMEM86A, TNFRSF10C, TNFRSF18, TNNC1, TNNI3, TRAV24, TUT7, UGT1A6, UPK3B, VAX2, VTCN1, VWA1, VWA5B2, VWA7, WNT7A, XK, YPEL4, ZNF385D, ZNF444, ZNF662
